Organism: Homo sapiens
Source: miEAA, NPInter precursor

microRNAs (2):
hsa-mir-148a, hsa-mir-148b

microRNA set: PHF20L1
